Phenotype: Ketonuria
Species: Homo sapiens
Database: Human Phenotype Ontology gene annotations
Description: High levels of ketone bodies (acetoacetic acid, beta-hydroxybutyric acid, and acetone) in the urine. Ketone bodies are insignificant in the blood and urine of normal individuals in the postprandial or overnight-fasted state.
Identifier: HP:0002919
Synonyms: Ketonaciduria; Ketone bodies in urine
Parent terms: is a Abnormal urine metabolite level
Child terms with annotated genes: Elevated urine acetoacetic acid level (2)

Genes with this phenotype in their diseases (36):
- ABCC8 (ATP binding cassette subfamily C member 8): diabetes mellitus, permanent neonatal 3 (OMIM:618857, 1/1); Isolated permanent neonatal diabetes mellitus (ORPHA:99885, frequent)
- ACAT1 (acetyl-CoA acetyltransferase 1): Beta-ketothiolase deficiency (ORPHA:134, very frequent)
- CA5A (carbonic anhydrase 5A): hyperammonemic encephalopathy due to carbonic anhydrase VA deficiency (OMIM:615751)
- COX14 (cytochrome c oxidase assembly factor COX14): mitochondrial complex IV deficiency, nuclear type 10 (OMIM:619053, 1/1)
- COX16 (cytochrome c oxidase assembly factor COX16): mitochondrial complex IV deficiency, nuclear type 22 (OMIM:619355, 1/2)
- CYC1 (cytochrome c1): mitochondrial complex III deficiency nuclear type 6 (OMIM:615453, 2/2)
- CYP27B1 (cytochrome P450 family 27 subfamily B member 1): vitamin D-dependent rickets, type 1A (OMIM:264700, 1/1)
- FDX2 (ferredoxin 2): mitochondrial myopathy, episodic, with optic atrophy and reversible leukoencephalopathy (OMIM:251900, 1/1)
- GCDH (glutaryl-CoA dehydrogenase): glutaryl-CoA dehydrogenase deficiency (OMIM:231670)
- GCK (glucokinase): Isolated permanent neonatal diabetes mellitus (ORPHA:99885, frequent)
- GYS2 (glycogen synthase 2): Glycogen storage disease due to hepatic glycogen synthase deficiency (ORPHA:2089, frequent)
- HMGCL (3-hydroxy-3-methylglutaryl-CoA lyase): 3-hydroxy-3-methylglutaric aciduria (ORPHA:20, occasional); 3-hydroxy-3-methylglutaric aciduria (OMIM:246450, 2/7)
- HMGCS2 (3-hydroxy-3-methylglutaryl-CoA synthase 2): 3-hydroxy-3-methylglutaryl-CoA synthase deficiency (OMIM:605911, 7/11)
- INS (insulin): Isolated permanent neonatal diabetes mellitus (ORPHA:99885, frequent)
- IVD (isovaleryl-CoA dehydrogenase): Isovaleric acidemia (ORPHA:33, frequent)
- KCNJ11 (potassium inwardly rectifying channel subfamily J member 11): Autosomal recessive hyperinsulinism due to Kir6.2 deficiency (ORPHA:79644); Isolated permanent neonatal diabetes mellitus (ORPHA:99885, frequent)
- LRPPRC (leucine rich pentatricopeptide repeat containing): congenital lactic acidosis, Saguenay-Lac-Saint-Jean type (OMIM:220111, 1/10)
- MCCC1 (methylcrotonyl-CoA carboxylase subunit 1): 3-methylcrotonyl-CoA carboxylase 1 deficiency (OMIM:210200)
- MCCC2 (methylcrotonyl-CoA carboxylase subunit 2): 3-methylcrotonyl-CoA carboxylase 2 deficiency (OMIM:210210)
- MCEE (methylmalonyl-CoA epimerase): methylmalonic acidemia due to methylmalonyl-CoA epimerase deficiency (OMIM:251120, 1/1)
- MMAA (metabolism of cobalamin associated A): methylmalonic aciduria, cblA type (OMIM:251100, 1/1)
- MMAB (metabolism of cobalamin associated B): methylmalonic aciduria, cblB type (OMIM:251110)
- MMACHC (metabolism of cobalamin associated C): Methylmalonic acidemia with homocystinuria, type cblC (ORPHA:79282, occasional)
- MTO1 (mitochondrial tRNA translation optimization 1): Mitochondrial hypertrophic cardiomyopathy with lactic acidosis due to MTO1 deficiency (ORPHA:314637, occasional)
- OXCT1 (3-oxoacid CoA-transferase 1): succinyl-CoA:3-ketoacid CoA transferase deficiency (OMIM:245050); Succinyl-CoA:3-oxoacid CoA transferase deficiency (ORPHA:832, frequent)
- PAX4 (paired box 4): maturity-onset diabetes of the young type 9 (OMIM:612225, 1/1)
- PCK1 (phosphoenolpyruvate carboxykinase 1): phosphoenolpyruvate carboxykinase deficiency, cytosolic (OMIM:261680)
- PDX1 (pancreatic and duodenal homeobox 1): Isolated permanent neonatal diabetes mellitus (ORPHA:99885, frequent)
- SDHD (succinate dehydrogenase complex subunit D): Mitochondrial Complex II Deficiency Nuclear Type 3 (OMIM:619167, 1/1)
- SLC16A1 (solute carrier family 16 member 1): ketoacidosis due to monocarboxylate transporter-1 deficiency (OMIM:616095, 6/9)
- SLC25A13 (solute carrier family 25 member 13): Neonatal intrahepatic cholestasis due to citrin deficiency (ORPHA:247598, occasional)
- SLC2A2 (solute carrier family 2 member 2): glycogen storage disease due to GLUT2 deficiency (OMIM:227810, 1/3)
- STAT3 (signal transducer and activator of transcription 3): Isolated permanent neonatal diabetes mellitus (ORPHA:99885, frequent)
- SUGCT (succinyl-CoA:glutarate-CoA transferase): Glutaric acidemia type 3 (ORPHA:35706, occasional)
- TAMM41 (TAM41 mitochondrial translocator assembly and maintenance homolog): combined oxidative phosphorylation deficiency 56 (OMIM:620139, 1/2)
- TANGO2 (transport and golgi organization 2 homolog): Recurrent metabolic encephalomyopathic crises-rhabdomyolysis-cardiac arrhythmia-intellectual disability syndrome (ORPHA:480864, very frequent); recurrent metabolic encephalomyopathic crises-rhabdomyolysis-cardiac arrhythmia-intellectual disability syndrome (OMIM:616878)

Genes in whose patients this phenotype was looked for and not seen (1):
- CPT1A (carnitine palmitoyltransferase 1A): carnitine palmitoyl transferase 1A deficiency (OMIM:255120, 0/1)

Further genes annotated to more specific terms (1):
LETM1
